Gene list: TG(18:1(11Z)/18:3(9Z,12Z,15Z)/22:5(4Z,7Z,10Z,13Z,16Z))
Species: Homo sapiens
Database: Harmonizome dataset HMDB Metabolites of Enzymes
Link: http://www.hmdb.ca/metabolites/HMDB49568
Set type: metabolite
Association: protein-metabolite associations by manual literature curation
Measurement: association by literature curation

Genes (34):
- PNLIPRP1 (pancreatic lipase related protein 1)
- APOB (apolipoprotein B)
- APOA1 (apolipoprotein A1)
- PNPLA3 (patatin like domain 3, 1-acylglycerol-3-phosphate O-acyltransferase)
- CETP (cholesteryl ester transfer protein)
- APOC3 (apolipoprotein C3)
- LPL (lipoprotein lipase)
- APOE (apolipoprotein E)
- PNPLA4 (patatin like domain 4, phospholipase and triacylglycerol lipase)
- LIPC (lipase C, hepatic type)
- CPT2 (carnitine palmitoyltransferase 2)
- MOGAT1 (monoacylglycerol O-acyltransferase 1)
- CPT1B (carnitine palmitoyltransferase 1B)
- LIPE (lipase E, hormone sensitive type)
- LIPF (lipase F, gastric type)
- MOGAT2 (monoacylglycerol O-acyltransferase 2)
- LIPA (lipase A, lysosomal acid type)
- CEL (carboxyl ester lipase)
- DGAT1 (diacylglycerol O-acyltransferase 1)
- APOA5 (apolipoprotein A5)
- PNLIPRP2 (pancreatic lipase related protein 2 (gene/pseudogene))
- PNLIP (pancreatic lipase)
- LIPG (lipase G, endothelial type)
- CPT1A (carnitine palmitoyltransferase 1A)
- MGLL (monoglyceride lipase)
- CD36 (CD36 molecule (CD36 blood group))
- SLC27A1 (solute carrier family 27 member 1)
- MOGAT3 (monoacylglycerol O-acyltransferase 3)
- DGAT2 (diacylglycerol O-acyltransferase 2)
- CES1 (carboxylesterase 1)
- APOA4 (apolipoprotein A4)
- MTTP (microsomal triglyceride transfer protein)
- P4HB (prolyl 4-hydroxylase subunit beta)
- PLB1 (phospholipase B1)
